# RAP1 (DNA-binding transcription factor RAP1)

Organism: Saccharomyces cerevisiae
Source: TFLink, small-scale evidence

Targets (41):
- AAC3 (ADP/ATP carrier protein AAC3): chromatin immunoprecipitation array,chromatin immunoprecipitation assay,electrophoretic mobility shift assay [GTRD,Yeastract]; PMID 12399584, 20231876, 17646381, 15343339, 27924024, 24170807 and 2 more
- ADE57 (bifunctional aminoimidazole ribotide synthase/glycinamide ribotide synthase): array technology/partial DNA sequence identification by hybridization,electrophoretic mobility shift assay,protein complementation assay [Yeastract]; PMID 15456886, 20385592, 2685568, 24170807
- ADH1 (alcohol dehydrogenase ADH1): array technology/partial DNA sequence identification by hybridization,chromatin immunoprecipitation array,chromatin immunoprecipitation assay,electrophoretic mobility shift assay [Yeastract]; PMID 11455386, 20231876, 3072472, 17646381, 19131970, 20385592 and 1 more
- ATF1 (alcohol O-acetyltransferase): electrophoretic mobility shift assay [Yeastract]; PMID 24170807, 10487921
- BCY1 (cAMP-dependent protein kinase regulatory subunit BCY1): array technology/partial DNA sequence identification by hybridization,chromatin immunoprecipitation assay,electrophoretic mobility shift assay [GTRD,Yeastract]; PMID 3072472, 20385592, 27924024, 24170807
- CAR1 (arginase): array technology/partial DNA sequence identification by hybridization,chromatin immunoprecipitation array,chromatin immunoprecipitation assay,enzymatic study,tag visualisation by enzyme assay [Yeastract]; PMID 8432717, 12399584, 11455386, 20231876, 17646381, 20385592 and 3 more
- CAR2 (ornithine-oxo-acid transaminase): array technology/partial DNA sequence identification by hybridization,chromatin immunoprecipitation array,chromatin immunoprecipitation assay,tag visualisation by enzyme assay [GTRD,Yeastract]; PMID 11455386, 17646381, 20385592, 10559172, 27924024, 24170807
- CDC19 (pyruvate kinase CDC19): array technology/partial DNA sequence identification by hybridization,chromatin immunoprecipitation array,chromatin immunoprecipitation assay,electrophoretic mobility shift assay [Yeastract]; PMID 22719262, 11455386, 20231876, 3072472, 19131970, 20385592 and 1 more
- ENO1 (phosphopyruvate hydratase ENO1): array technology/partial DNA sequence identification by hybridization,chromatin immunoprecipitation array,chromatin immunoprecipitation assay,electrophoretic mobility shift assay [Yeastract]; PMID 11455386, 20231876, 3072472, 17646381, 20385592, 24170807 and 2 more
- ENO2 (phosphopyruvate hydratase ENO2): array technology/partial DNA sequence identification by hybridization,chromatin immunoprecipitation assay,electrophoretic mobility shift assay [GTRD,Yeastract]; PMID 20385592, 8455635, 27924024, 24170807, 2201905
- FAS1 (tetrafunctional fatty acid synthase subunit FAS1): array technology/partial DNA sequence identification by hybridization,chromatin immunoprecipitation array,tag visualisation by enzyme assay [Yeastract]; PMID 12399584, 20231876, 17646381, 7925441, 20385592, 16880382 and 1 more
- FBA1 (fructose-bisphosphate aldolase FBA1): array technology/partial DNA sequence identification by hybridization,chromatin immunoprecipitation array,chromatin immunoprecipitation assay,tag visualisation by enzyme assay [GTRD,Yeastract]; PMID 1959676, 12399584, 20231876, 17646381, 20385592, 27924024 and 1 more
- GPD1 (glycerol-3-phosphate dehydrogenase (NAD(+)) GPD1): array technology/partial DNA sequence identification by hybridization,chromatin immunoprecipitation array,chromatin immunoprecipitation assay,electrophoretic mobility shift assay [GTRD,Yeastract]; PMID 11455386, 20231876, 17646381, 20385592, 27924024, 24170807 and 2 more
- GTS1 (Gts1p): chromatin immunoprecipitation array,chromatin immunoprecipitation assay,electrophoretic mobility shift assay [GTRD,Yeastract]; PMID 11455386, 3072472, 17646381, 27924024, 24170807
- HHF1; HHF2: reverse transcription pcr [Yeastract]; PMID 23756653, 24170807
- HIS7 (imidazoleglycerol-phosphate synthase): protein complementation assay [Yeastract]; PMID 15456886, 24170807
- HUG1 (Hug1p): array technology/partial DNA sequence identification by hybridization,northern blot [Yeastract]; PMID 17158163, 20385592, 18480842, 24170807
- IDH2 (isocitrate dehydrogenase (NAD(+)) IDH2): reverse transcription pcr [Yeastract]; PMID 23756653, 24170807
- MDH1 (malate dehydrogenase MDH1): array technology/partial DNA sequence identification by hybridization,chromatin immunoprecipitation assay,reverse transcription pcr [Yeastract]; PMID 20385592, 16880382, 24170807, 19124666, 23756653
- PDC1 (indolepyruvate decarboxylase 1): array technology/partial DNA sequence identification by hybridization,chromatin immunoprecipitation array,electrophoretic mobility shift assay,footprinting [Yeastract]; PMID 12399584, 11455386, 20231876, 17646381, 15343339, 20385592 and 3 more
- PGK1 (phosphoglycerate kinase): array technology/partial DNA sequence identification by hybridization,chromatin immunoprecipitation array,chromatin immunoprecipitation assay,electrophoretic mobility shift assay,northern blot [GTRD,Yeastract]; PMID 20231876, 17646381, 20385592, 10523636, 2685568, 27924024 and 2 more
- PHO5 (acid phosphatase PHO5): array technology/partial DNA sequence identification by hybridization,electrophoretic mobility shift assay [Yeastract]; PMID 3072472, 20385592, 24170807
- PMA1 (H(+)-exporting P2-type ATPase PMA1): chromatin immunoprecipitation array,chromatin immunoprecipitation assay,electrophoretic mobility shift assay [Yeastract]; PMID 24170807, 19131970, 2523395, 16709784
- RAP1 (DNA-binding transcription factor RAP1): array technology/partial DNA sequence identification by hybridization,chromatin immunoprecipitation array,tag visualisation by enzyme assay [Yeastract]; PMID 12399584, 11455386, 20231876, 17646381, 20385592, 16880382 and 3 more
- REC102 (Rec102p): tag visualisation by enzyme assay [Yeastract]; PMID 11788965, 24170807
- RNR2 (ribonucleotide-diphosphate reductase subunit RNR2): array technology/partial DNA sequence identification by hybridization,chromatin immunoprecipitation array,northern blot [Yeastract]; PMID 11455386, 17646381, 20385592, 18480842, 24170807, 17158163
- RNR3 (ribonucleotide-diphosphate reductase subunit RNR3): array technology/partial DNA sequence identification by hybridization,northern blot [Yeastract]; PMID 24170807, 18480842, 16880382
- RNR4 (ribonucleotide-diphosphate reductase subunit RNR4): array technology/partial DNA sequence identification by hybridization,chromatin immunoprecipitation array,chromatin immunoprecipitation assay,northern blot [Yeastract]; PMID 12399584, 11455386, 20231876, 17646381, 16880382, 18480842 and 2 more
- RPL11A (60S ribosomal protein uL5 RPL11A): array technology/partial DNA sequence identification by hybridization,chromatin immunoprecipitation array,chromatin immunoprecipitation assay,tag visualisation by enzyme assay [Yeastract]; PMID 12399584, 11455386, 20231876, 17646381, 15343339, 20385592 and 6 more
- RPL16A (60S ribosomal protein uL13 RPL16A): array technology/partial DNA sequence identification by hybridization,chromatin immunoprecipitation array,chromatin immunoprecipitation assay,tag visualisation by enzyme assay [Yeastract]; PMID 12399584, 11455386, 20231876, 17646381, 15343339, 20385592 and 5 more
- RPS14A (40S ribosomal protein uS11 RPS14A): array technology/partial DNA sequence identification by hybridization,chromatin immunoprecipitation array,chromatin immunoprecipitation assay,tag visualisation by enzyme assay [GTRD,Yeastract]; PMID 11455386, 20231876, 17646381, 20385592, 2017175, 27924024 and 1 more
- RPS16A (40S ribosomal protein uS9 RPS16A): array technology/partial DNA sequence identification by hybridization,chromatin immunoprecipitation array,chromatin immunoprecipitation assay,tag visualisation by enzyme assay [Yeastract]; PMID 12399584, 11455386, 20231876, 17646381, 15343339, 20385592 and 4 more
- RPS3 (40S ribosomal protein uS3 RPS3): array technology/partial DNA sequence identification by hybridization,chromatin immunoprecipitation array,chromatin immunoprecipitation assay,tag visualisation by enzyme assay [Yeastract]; PMID 19853675, 11455386, 20231876, 17646381, 20385592, 21183953 and 3 more
- RPS8A (40S ribosomal protein eS8 RPS8A): array technology/partial DNA sequence identification by hybridization,chromatin immunoprecipitation array,chromatin immunoprecipitation assay,tag visualisation by enzyme assay [Yeastract]; PMID 12399584, 11455386, 20231876, 17646381, 20385592, 2017175 and 2 more
- SIR3 (chromatin-silencing protein SIR3): chromatin immunoprecipitation array,electrophoretic mobility shift assay [Yeastract]; PMID 3072472, 20231876, 24170807
- SRP1 (karyopherin alpha): electrophoretic mobility shift assay [Yeastract]; PMID 1494352, 24170807
- TDH1 (glyceraldehyde-3-phosphate dehydrogenase (phosphorylating) TDH1): array technology/partial DNA sequence identification by hybridization,chromatin immunoprecipitation array,chromatin immunoprecipitation assay,electrophoretic mobility shift assay [Yeastract]; PMID 11455386, 20231876, 17646381, 20385592, 24170807, 19124666 and 1 more
- TDH3 (glyceraldehyde-3-phosphate dehydrogenase (phosphorylating) TDH3): array technology/partial DNA sequence identification by hybridization,chromatin immunoprecipitation array,chromatin immunoprecipitation assay,electrophoretic mobility shift assay [GTRD,Yeastract]; PMID 12399584, 11455386, 20231876, 8075210, 17646381, 20385592 and 3 more
- TEF1; TEF2: array technology/partial DNA sequence identification by hybridization,chromatin immunoprecipitation array,chromatin immunoprecipitation assay,electrophoretic mobility shift assay,footprinting [GTRD,Yeastract]; PMID 12399584, 11455386, 20231876, 3072472, 17646381, 15343339 and 4 more
- TIR1 (GPI-anchored mannoprotein): electrophoretic mobility shift assay [Yeastract]; PMID 1494352, 24170807
- TPI1 (triose-phosphate isomerase TPI1): array technology/partial DNA sequence identification by hybridization,chromatin immunoprecipitation array,chromatin immunoprecipitation assay,tag visualisation by enzyme assay [GTRD,Yeastract]; PMID 20231876, 17646381, 20385592, 8417350, 27924024, 24170807
